Organism: Macaca mulatta
Source: Gene Ontology annotations
Aspect: molecular function
Evidence codes: IBA biological aspect of ancestor; IEA electronic annotation

Genes annotated directly (1):
- CBS: enables, IEA; IBA

GO term: cystathionine beta-synthase activity
Catalysis of the reaction: L-serine + L-homocysteine = cystathionine + H2O.
Identifier: GO:0004122
Parent terms: is a hydro-lyase activity
